Relations of Homo sapiens DVL2 in curated interaction databases, through Pathway Commons

DVL2 interacts with AAK1 (BioGRID) [PMID 36398662]; ABCD3 (BioGRID) [PMID 36398662]; ABL1 (IntAct/BioGRID) [PMID 27229929]; ACACA (BioGRID) [PMID 34299191]; ACAD11 (BioGRID) [PMID 36398662]; ACTL7B (BioGRID) [PMID 34299191]; ACTR3 (BioGRID) [PMID 34079125]; ADAR (BioGRID) [PMID 34299191]; ADGRD1 (BioGRID) [PMID 34299191]; ADGRV1 (BioGRID) [PMID 34299191]; AGPS (BioGRID) [PMID 34079125]; AGRN (BioGRID) [PMID 34299191]; AIFM1 (BioGRID) [PMID 36398662]; AKAP9 (IntAct/BioGRID) [PMID 27107012, 34299191]; AKT1 (HPRD) [PMID 15262978]; AMBRA1 (BioGRID) [PMID 30166453]; AMOT (BioGRID) [PMID 34299191]; ANKFY1 (BioGRID) [PMID 34079125]; ANKRD13C-DT (BioGRID) [PMID 34299191]; ANKRD31 (BioGRID) [PMID 34299191]; ANO1 (BioGRID) [PMID 34299191]; ANXA2 (BioGRID) [PMID 36398662]; AP1B1 (BioGRID) [PMID 36398662]; AP1G1 (BioGRID) [PMID 36398662]; AP1M1 (IntAct/BioGRID/HPRD) [PMID 16189514].
DVL2 interacts with AP2A1 (BioGRID) [PMID 31340145, 36398662]; AP2A2 (BioGRID) [PMID 31340145, 36398662]; AP2B1 (BioGRID) [PMID 31340145, 36398662]; AP2M1 (IntAct/BioGRID/HPRD) [PMID 16189514, 31340145, 31515488, 36398662]; AP2S1 (BioGRID) [PMID 31340145, 36398662]; APC (IntAct/BioGRID) [PMID 20224554, 26496610]; APEX2 (BioGRID) [PMID 34299191]; ARAF (BioGRID) [PMID 36398662]; ARF3 (BioGRID) [PMID 36398662]; ARHGAP19 (BioGRID) [PMID 34299191]; ARHGEF39 (IntAct/BioGRID/HPRD) [PMID 16189514]; ARID5B (BioGRID) [PMID 34299191]; ARL6IP4 (IntAct/BioGRID) [PMID 26496610]; ARMC8 (BioGRID) [PMID 36398662]; ARR3 (IntAct/BioGRID/HPRD) [PMID 16189514, 21516116]; ARRB1 (BioGRID/HPRD) [PMID 11742073]; ARRB2 (BioGRID/HPRD) [PMID 12958364, 36398662]; ATAD3A (BioGRID) [PMID 31340145, 36398662]; ATAD3B (BioGRID) [PMID 31340145, 34299191, 36398662]; ATG14 (BioGRID) [PMID 25825496]; ATG16L1 (BioGRID) [PMID 25825496, 29634390, 34299191]; ATN1 (IntAct/BioGRID/HPRD) [PMID 16713569]; ATP5F1A (BioGRID) [PMID 36398662]; ATP5PB (BioGRID) [PMID 34299191]; ATP9B (BioGRID) [PMID 34299191].
DVL2 interacts with AURKA (BioGRID) [PMID 36398662]; AXIN1 (IntAct/DIP/BioGRID/HPRD) [PMID 10329628, 10829020, 21245303, 22773187, 23892894, 29659741 and 2 more]; B2M (IntAct) [PMID 20064372]; BAG3 (IntAct/BioGRID/HPRD) [PMID 16189514, 21516116, 31340145, 36398662]; BAHD1 (IntAct/BioGRID/HPRD) [PMID 16189514]; BAMBI (IntAct) [PMID 18838381]; BCL6 (IntAct/BioGRID) [PMID 27107012]; BCL9L (BioGRID) [PMID 34299191]; BCO1 (BioGRID) [PMID 34299191]; BEND7 (IntAct/BioGRID) [PMID 27107012, 34299191]; BICD1 (BioGRID) [PMID 34299191]; BLM (BioGRID) [PMID 34299191]; BMP1 (BioGRID) [PMID 34299191]; BRPF3 (BioGRID) [PMID 31753913]; BUB3 (BioGRID) [PMID 36398662]; BYSL (IntAct/BioGRID) [PMID 27107012]; C19orf33 (IntAct/BioGRID) [PMID 26496610]; C1QBP (IntAct/BioGRID) [PMID 26496610]; CACNA1S (BioGRID) [PMID 34299191]; CAMK2D (IntAct) [PMID 29426014]; CAPRIN1 (BioGRID) [PMID 34299191]; CAPZA1 (BioGRID) [PMID 35831314]; CARD9 (IntAct/BioGRID) [PMID 27107012]; CARS1 (BioGRID) [PMID 34299191]; CASQ1 (BioGRID) [PMID 34299191].
DVL2 interacts with CAVIN1 (BioGRID) [PMID 31340145]; CAVIN2 (BioGRID) [PMID 31340145]; CCAR2 (BioGRID) [PMID 36398662]; CCDC33 (IntAct/BioGRID/HPRD) [PMID 16189514]; CCDC8 (BioGRID) [PMID 34299191]; CCNB1 (BioGRID) [PMID 36398662]; CCT2 (BioGRID) [PMID 36398662]; CCT8L2 (BioGRID) [PMID 33961781]; CDC7 (BioGRID) [PMID 36398662]; CDH23 (BioGRID) [PMID 34299191]; CDK1 (BioGRID) [PMID 36398662]; CEP128 (IntAct/BioGRID) [PMID 26638075]; CEP135 (IntAct/BioGRID) [PMID 26638075, 34079125]; CEP19 (IntAct/BioGRID) [PMID 26638075]; CEP44 (IntAct/BioGRID) [PMID 26638075]; CEP78 (BioGRID) [PMID 36398662]; CFL1 (BioGRID) [PMID 31340145]; CFTR (IntAct) [PMID 36012204]; CGNL1 (BioGRID) [PMID 34299191]; CHAT (IntAct) [PMID 32814053]; CHEK2 (BioGRID) [PMID 36398662]; CLPSL2 (BioGRID) [PMID 34299191]; CNP (BioGRID) [PMID 36398662]; CNST (BioGRID) [PMID 34299191]; COBLL1 (IntAct/BioGRID) [PMID 26496610].
DVL2 interacts with COL27A1 (BioGRID) [PMID 34299191]; CPSF7 (IntAct/BioGRID/HPRD) [PMID 16189514]; CSNK1A1 (BioGRID) [PMID 36398662]; CSNK1A1L (BioGRID) [PMID 36398662]; CSNK1D (BioGRID) [PMID 31340145, 36398662]; CSNK1E (IntAct/BioGRID/HPRD) [PMID 16189514, 23455922, 31340145, 31515488, 32707033, 36398662]; CSNK2A1 (BioGRID) [PMID 10806215, 31340145, 36398662]; CSNK2A2 (BioGRID/HPRD) [PMID 10806215, 36398662]; CSNK2B (BioGRID) [PMID 31340145, 36398662]; CTBP2 (IntAct/BioGRID) [PMID 21988832]; CTNNA3 (BioGRID) [PMID 34299191]; CTNNB1 (BioGRID/HPRD) [PMID 10806215]; CTNND1 (BioGRID) [PMID 36398662]; CUL1 (BioGRID) [PMID 34299191]; CUL3 (BioGRID) [PMID 27477274, 35563538]; CWC25 (IntAct/BioGRID) [PMID 26496610]; CWF19L2 (IntAct/BioGRID) [PMID 26496610]; CYP2J2 (BioGRID) [PMID 34299191]; CYP3A43 (BioGRID) [PMID 34299191]; DAAM1 (HPRD) [PMID 11779461]; DAB2 (BioGRID) [PMID 12805222]; DACT1 (IntAct/BioGRID) [PMID 16446366, 21262972, 25558878]; DCAF1 (BioGRID) [PMID 34299191]; DCUN1D1 (IntAct/BioGRID) [PMID 27107012]; DDI1 (IntAct/BioGRID/HPRD) [PMID 16189514].
DVL2 interacts with DDX19B (BioGRID) [PMID 34299191]; DDX41 (IntAct/BioGRID) [PMID 26496610]; DDX6 (BioGRID) [PMID 34299191]; DENND3 (BioGRID) [PMID 34299191]; DHRS2 (BioGRID) [PMID 36398662]; DIAPH1 (BioGRID) [PMID 35831314]; DIXDC1 (IntAct) [PMID 15262978, 20823832]; DLAT (BioGRID) [PMID 34299191]; DLG3 (BioGRID) [PMID 36398662]; DLGAP4 (BioGRID) [PMID 34299191]; DNAH11 (BioGRID) [PMID 34299191]; DOK2 (BioGRID) [PMID 34299191]; DPPA2 (IntAct/BioGRID/HPRD) [PMID 16189514]; DSPP (BioGRID) [PMID 34299191]; DTX1 (BioGRID) [PMID 34299191]; DVL1 (IntAct/BioGRID) [PMID 20224554, 24643799, 26186194, 28514442, 31340145, 33961781 and 1 more]; DVL1P1 (IntAct/BioGRID) [PMID 28514442, 36398662]; DVL3 (IntAct/BioGRID) [PMID 24643799, 28514442, 31340145, 33961781, 36398662]; DYNLT1 (BIND/BioGRID/HPRD) [PMID 10644691, 26638075]; DYRK2 (IntAct) [PMID 32707033]; EAF2 (BioGRID) [PMID 34299191]; EEA1 (IntAct/BioGRID) [PMID 29568061]; EEF1AKMT3 (BioGRID) [PMID 33961781]; EEF2 (BioGRID) [PMID 36398662]; EFCAB7 (BioGRID) [PMID 34299191].
DVL2 interacts with EGLN1 (BioGRID) [PMID 36398662]; EGLN3 (BioGRID) [PMID 26972000]; EHHADH (BioGRID) [PMID 34299191]; EIF1B (IntAct/BioGRID) [PMID 21516116]; ELAVL1 (BioGRID) [PMID 19322201]; ELOA2 (IntAct/BioGRID/HPRD) [PMID 16189514, 31515488]; EML5 (BioGRID) [PMID 34299191]; ENKD1 (IntAct/BioGRID/HPRD) [PMID 16189514]; EP300 (BioGRID) [PMID 34299191]; EPB41L4A (BioGRID) [PMID 34079125]; EPN1 (BioGRID) [PMID 25871009]; EPS15 (BioGRID) [PMID 31340145, 36398662]; EPS15L1 (BioGRID) [PMID 31340145, 36398662]; ERC1 (IntAct/BioGRID) [PMID 26496610, 34299191]; ESCO1 (BioGRID) [PMID 34299191]; ESPL1 (BioGRID) [PMID 34299191]; ETS2 (BioGRID) [PMID 34299191]; ETV3 (BioGRID) [PMID 34299191]; EXOC5 (BioGRID) [PMID 34299191]; FAM161A (IntAct/BioGRID) [PMID 27107012]; FAM168A (BioGRID) [PMID 33961781]; FAM83B (BioGRID) [PMID 36398662]; FAM90A1 (IntAct/BioGRID) [PMID 27107012]; FANCI (BioGRID) [PMID 34299191]; FAT2 (BioGRID) [PMID 34299191].
DVL2 interacts with FBXL13 (BioGRID) [PMID 34299191]; FBXL17 (BioGRID) [PMID 27234298]; FER (BioGRID) [PMID 34299191]; FGFR3 (IntAct) [PMID 32814053]; FKBP15 (BioGRID) [PMID 34299191]; FKBP8 (BioGRID) [PMID 36398662]; FLNB (BIND) [PMID 10644691]; FLT3 (BioGRID) [PMID 34299191]; FOXK1 (IntAct/BioGRID) [PMID 25609649, 31340145, 33961781, 34299191, 36398662]; FOXK2 (IntAct/BioGRID) [PMID 25609649, 31340145, 33961781, 34299191, 36398662]; FRAS1 (BioGRID) [PMID 34299191]; FREM1 (BioGRID) [PMID 34299191]; FZD4 (HPRD) [PMID 12958364, 208025361]; FZD5 (BioGRID) [PMID 25825523]; GAB4 (BioGRID) [PMID 34299191]; GABARAP (BioGRID) [PMID 20639871]; GABARAPL1 (BioGRID) [PMID 21691068]; GALM (BioGRID) [PMID 33961781]; GARS1 (BioGRID) [PMID 34299191]; GBA1LP (BioGRID) [PMID 33961781]; GBF1 (BioGRID) [PMID 31519766]; GID8 (BioGRID) [PMID 36398662]; GMCL2 (BioGRID) [PMID 21516116]; GOLGA1 (BioGRID) [PMID 34079125]; GOLGA2 (IntAct/BioGRID) [PMID 27107012].
DVL2 interacts with GPATCH8 (BioGRID) [PMID 34299191]; GRAP2 (IntAct/BioGRID) [PMID 27107012]; GRB2 (IntAct/BioGRID) [PMID 27107012]; GSK3B (BioGRID) [PMID 36398662]; GTF3C5 (BioGRID) [PMID 36398662]; GULP1 (BioGRID) [PMID 36398662]; GUSBP5 (BioGRID) [PMID 33961781]; H1-1 (BioGRID) [PMID 34299191]; HADHB (BioGRID) [PMID 36398662]; HDAC1 (BioGRID) [PMID 34709266]; HIP1 (IntAct/BioGRID) [PMID 27107012]; HMCN1 (BioGRID) [PMID 34299191]; HNRNPCL2 (BioGRID) [PMID 33961781]; HNRNPK (BioGRID) [PMID 35831314]; HOGA1 (BioGRID) [PMID 34299191]; HOOK3 (BioGRID) [PMID 28718761]; HOXA9 (BioGRID) [PMID 34299191]; HRAS (IntAct) [PMID 32814053]; HSPA1A (BioGRID) [PMID 32687490, 33961781, 34299191]; HSPA1B (BioGRID) [PMID 32687490, 33961781, 34299191]; HSPA1L (BioGRID) [PMID 34299191]; HSPA4 (BioGRID) [PMID 34299191]; HSPA5 (IntAct/BioGRID) [PMID 26496610, 34299191]; HSPA7 (BioGRID) [PMID 32687490, 33961781, 34299191]; HSPA8 (IntAct/BioGRID) [PMID 29568061, 34299191].
DVL2 interacts with HSPA9 (BioGRID) [PMID 34299191]; HSPD1 (BioGRID) [PMID 34299191]; HTRA1 (BioGRID) [PMID 34299191]; HTT (BioGRID) [PMID 34299191]; HYCC1 (BioGRID) [PMID 34299191]; IFITM3 (BioGRID) [PMID 34709727]; IGDCC4 (BioGRID) [PMID 34299191]; IHO1 (IntAct/BioGRID) [PMID 27107012]; INHA (BioGRID) [PMID 34299191]; IQGAP1 (BioGRID) [PMID 24639526, 35831314, 36398662]; IQGAP3 (BioGRID) [PMID 36398662]; IRS1 (BioGRID) [PMID 24616100]; IRS2 (BioGRID) [PMID 24616100, 36398662]; ISCU (BioGRID) [PMID 34299191]; ITCH (BioGRID) [PMID 22826439, 26701932, 36398662]; ITSN1 (BioGRID) [PMID 34299191]; KANSL2 (BioGRID) [PMID 36398662]; KCNE3 (BioGRID) [PMID 33961781]; KCTD12 (BioGRID) [PMID 36398662]; KDM1A (BioGRID) [PMID 34079125, 34709266]; KIAA0753 (BioGRID) [PMID 24613305]; KIF2A (BioGRID) [PMID 36398662]; KIF2C (BioGRID) [PMID 36398662]; KLHL12 (IntAct/BioGRID) [PMID 27107012, 35509083]; KRT1 (BioGRID) [PMID 34299191].
DVL2 interacts with KRT19 (BioGRID) [PMID 34079125]; LACC1 (IntAct) [PMID 27478939]; LATS1 (BioGRID) [PMID 34079125]; LCA5 (IntAct/BioGRID) [PMID 26638075]; LEMD3 (BioGRID) [PMID 36398662]; LGALS3BP (BioGRID) [PMID 34299191]; LIFR (BioGRID) [PMID 34299191]; LMBR1L (BioGRID) [PMID 31073040]; LMO3 (IntAct/BioGRID) [PMID 27107012]; LRRC4C (IntAct/BioGRID) [PMID 28514442, 33961781]; LRRIQ1 (BioGRID) [PMID 34299191]; LRRK2 (IntAct/BioGRID) [PMID 19625296, 31046837]; LYN (BioGRID) [PMID 23503679]; MACF1 (BioGRID) [PMID 34299191]; MAEA (BioGRID) [PMID 36398662]; MAGOHB (IntAct/BioGRID) [PMID 21516116]; MAP1LC3A (BioGRID) [PMID 20639871]; MAP2K1 (BioGRID) [PMID 35831314]; MAP2K2 (BioGRID) [PMID 35831314]; MAP3K1 (BioGRID) [PMID 10829020]; MAP3K21 (BioGRID) [PMID 34299191]; MAPK1 (BioGRID) [PMID 36398662]; MAPT (BioGRID) [PMID 36634849]; MARK1 (BioGRID) [PMID 36398662]; MARK2 (BioGRID) [PMID 36398662].
DVL2 interacts with MARK3 (BioGRID) [PMID 36398662]; MCCC1 (BioGRID) [PMID 36398662]; MCCC2 (BioGRID) [PMID 36398662]; MCM3 (BioGRID) [PMID 36398662]; MCM5 (BioGRID) [PMID 36398662]; MCM7 (BioGRID) [PMID 36398662]; MCRS1 (IntAct/BioGRID/HPRD) [PMID 16189514]; MED4 (IntAct/BioGRID) [PMID 25281560]; METTL15 (BioGRID) [PMID 36398662]; MIS18BP1 (BioGRID) [PMID 34299191]; MKLN1 (BioGRID) [PMID 36398662]; MRE11 (BioGRID) [PMID 36398662]; MST1R (IntAct/BioGRID) [PMID 35384245]; MT-ND4 (BioGRID) [PMID 34299191]; MT-ND5 (BioGRID) [PMID 34299191]; MTERF1 (BioGRID) [PMID 36398662]; MTHFD1 (BioGRID) [PMID 36398662]; MYC (BIND) [PMID 12808131]; MYH7 (BioGRID) [PMID 34299191]; MYO10 (BioGRID) [PMID 34299191]; NAA11 (BioGRID) [PMID 33961781]; NAA40 (BioGRID) [PMID 33916271]; NAGK (BioGRID) [PMID 36398662]; NBAS (IntAct/BioGRID) [PMID 26496610]; NDUFA9 (BioGRID) [PMID 36398662].
DVL2 interacts with NEB (BioGRID) [PMID 34299191]; NECAP1 (BioGRID) [PMID 36398662]; NECAP2 (BioGRID) [PMID 36398662]; NEDD4L (BioGRID) [PMID 31340145, 36398662]; NEK5 (BioGRID) [PMID 34299191]; NFKBIL1 (BioGRID) [PMID 36398662]; NHLRC1 (BioGRID) [PMID 22223637]; NOL12 (BioGRID) [PMID 21516116]; NPAS1 (BioGRID) [PMID 33961781]; NPIPA1 (BioGRID) [PMID 34299191]; NR2C2 (BioGRID) [PMID 30463901]; NTRK1 (BioGRID) [PMID 25921289]; NUMA1 (BioGRID) [PMID 24469800]; NUMB (BioGRID) [PMID 36398662]; NUMBL (BioGRID) [PMID 36398662]; NUP188 (BioGRID) [PMID 34299191]; NUP214 (BioGRID) [PMID 34299191]; NUP62CL (IntAct/BioGRID) [PMID 27107012]; NUP85 (BioGRID) [PMID 34299191]; NXF2 (IntAct/BioGRID) [PMID 28514442, 33961781]; NXF2B (IntAct/BioGRID) [PMID 28514442, 33961781]; NXN (BioGRID) [PMID 33961781, 36398662]; ODF2 (IntAct/BioGRID) [PMID 26638075]; OLFM2 (IntAct/BioGRID) [PMID 28514442, 33961781]; OTUB1 (BioGRID) [PMID 35831314].
DVL2 interacts with OTULIN (IntAct/BioGRID/HPRD) [PMID 16189514, 23708998, 37589075]; PARD3 (BioGRID) [PMID 36398662]; PARD6A (IntAct/HPRD) [PMID 19379695]; PC (BioGRID) [PMID 34299191]; PCBD1 (IntAct/BioGRID/HPRD) [PMID 16189514]; PCBP1 (BioGRID) [PMID 36398662]; PDE4DIP (BioGRID) [PMID 34299191]; PDK3 (BioGRID) [PMID 36398662]; PDZD11 (BioGRID) [PMID 36398662]; PELI2 (BioGRID) [PMID 34674267, 36398662]; PFKP (BioGRID) [PMID 36398662]; PGAM5 (BioGRID) [PMID 36398662]; PHB2 (BioGRID) [PMID 36398662]; PHF21A (BioGRID) [PMID 34709266]; PHLDB2 (IntAct/BioGRID) [PMID 26496610]; PHLPP1 (BioGRID) [PMID 33397691]; PIK3R4 (BioGRID) [PMID 25825496, 36398662]; PIP4K2C (BioGRID) [PMID 36398662]; PKHD1 (BioGRID) [PMID 36398662]; PKLR (BioGRID) [PMID 34299191]; PKM (BioGRID) [PMID 36398662]; PKP3 (BioGRID) [PMID 36398662]; PLA2G12A (IntAct/BioGRID) [PMID 21988832]; PLD1 (BioGRID) [PMID 36398662]; PLEC (BioGRID) [PMID 34299191].
DVL2 interacts with PLEKHA4 (BioGRID) [PMID 31091453]; PLEKHA5 (BioGRID) [PMID 36398662]; PLEKHG7 (BioGRID) [PMID 33961781]; PLK1 (IntAct/BioGRID) [PMID 22609948, 25659891, 31340145, 32707033, 36398662]; PLS1 (BioGRID) [PMID 34299191]; PODNL1 (BioGRID) [PMID 34299191]; POLD1 (BioGRID) [PMID 36398662]; POLDIP3 (BioGRID) [PMID 36398662]; POLH (BioGRID) [PMID 34299191]; POLI (IntAct/BioGRID/HPRD) [PMID 16189514, 31515488]; POMGNT2 (BioGRID) [PMID 36398662]; PPARD (BioGRID) [PMID 33961781]; PPM1A (BIND/HPRD) [PMID 10644691]; PPP1CA (BioGRID) [PMID 36398662]; PPP1R13B (BioGRID) [PMID 34299191]; PPP1R16B (IntAct/BioGRID) [PMID 27107012]; PPP2R1A (BioGRID) [PMID 36398662]; PPP2R2A (BioGRID) [PMID 36398662]; PRDX1 (BioGRID) [PMID 36398662]; PRDX2 (BioGRID) [PMID 36398662]; PRDX4 (BioGRID) [PMID 36398662]; PRG2 (IntAct/BioGRID) [PMID 26186194, 28514442, 33961781]; PRICKLE1 (IntAct/HPRD) [PMID 19379695]; PRKAA1 (BioGRID) [PMID 21516116]; PRKCA (HPRD) [PMID 12958364].
DVL2 interacts with PRKCB (HPRD) [PMID 12958364]; PRKCG (HPRD) [PMID 12958364]; PRKN (BioGRID) [PMID 35256949, 35987950]; PRPF19 (BioGRID) [PMID 36398662]; PRPF3 (IntAct/BioGRID/HPRD) [PMID 16189514]; PRPF31 (IntAct/BioGRID) [PMID 27107012]; PSMA1 (BioGRID) [PMID 31340145]; PSMA7 (BioGRID) [PMID 31340145]; PSMC6 (BioGRID) [PMID 31340145]; PSMD11 (BioGRID) [PMID 31340145]; PSMD12 (BioGRID) [PMID 35831314]; PSMD13 (BioGRID) [PMID 35831314]; PSMD8 (IntAct/BioGRID) [PMID 26186194, 28514442, 33961781]; PSMF1 (IntAct/BioGRID) [PMID 27107012]; PTEN (BioGRID) [PMID 34299191]; PTK2 (BioGRID) [PMID 35831314]; PTMA (BioGRID) [PMID 34299191]; PXN (BioGRID) [PMID 35831314]; PYDC1 (BioGRID) [PMID 34299191]; QKI (BioGRID) [PMID 33961781]; RAB11FIP5 (BioGRID) [PMID 36398662]; RAB8A (IntAct) [PMID 26824392]; RAC1 (HPRD) [PMID 12533515, 15262978]; RAF1 (BioGRID) [PMID 34299191]; RANBP10 (BioGRID) [PMID 36398662].
DVL2 interacts with RANBP9 (BioGRID) [PMID 31340145, 36398662]; RASSF10 (IntAct/BioGRID) [PMID 24366813]; RASSF9 (IntAct/BioGRID) [PMID 24366813]; RBFOX1 (IntAct/BioGRID/HPRD) [PMID 16713569]; RBPMS (IntAct/BioGRID/HPRD) [PMID 16189514, 27107012]; RCOR1 (BioGRID) [PMID 34709266]; RDX (BioGRID) [PMID 34079125]; REST (BioGRID) [PMID 34299191]; REV3L (BioGRID) [PMID 34299191]; RFC2 (BioGRID) [PMID 36398662]; RFC4 (BioGRID) [PMID 36398662]; RFXANK (BioGRID) [PMID 33961781]; RHOA (HPRD) [PMID 12533515]; RHOXF2 (IntAct/BioGRID/HPRD) [PMID 16189514]; RIPK4 (IntAct/DIP) [PMID 23371553]; RNF123 (BioGRID) [PMID 33205477]; RNF185 (BioGRID) [PMID 24727453]; RNF41 (BioGRID) [PMID 27648936]; RNF43 (BioGRID) [PMID 25825523, 25891077, 32103169, 32965059, 34702444, 35676246]; RNPS1 (IntAct/BioGRID/HPRD) [PMID 16189514]; ROMO1 (BioGRID) [PMID 34299191]; RPGRIP1L (IntAct/BioGRID) [PMID 26638075]; RPL23 (BioGRID) [PMID 36398662]; RPL27A (BioGRID) [PMID 34299191]; RPS27A (BioGRID) [PMID 36398662].
DVL2 interacts with RSRC1 (IntAct/BioGRID) [PMID 26496610]; RTEL1 (BioGRID) [PMID 34299191]; RUNX1T1 (BioGRID) [PMID 34299191]; RUNX2 (HPRD) [PMID 15262978]; RUSC1 (IntAct/BioGRID) [PMID 21516116]; SASS6 (IntAct/BioGRID) [PMID 26638075]; SAXO4 (BioGRID) [PMID 34299191]; SCNM1 (IntAct/BioGRID) [PMID 27107012]; SEC62 (BioGRID) [PMID 32788342]; SENP2 (BioGRID) [PMID 36398662]; SEPTIN10 (BioGRID) [PMID 34079125]; SGPL1 (BioGRID) [PMID 36398662]; SH2D4A (BioGRID) [PMID 36398662]; SH3BP4 (BioGRID) [PMID 36398662]; SH3KBP1 (BioGRID) [PMID 34299191]; SIRT1 (IntAct/DIP/BioGRID) [PMID 20439735]; SIRT6 (BioGRID) [PMID 34244565]; SLC25A12 (BioGRID) [PMID 34299191]; SLC25A13 (BioGRID) [PMID 36398662]; SLC2A2 (BioGRID) [PMID 34299191]; SLCO1A2 (BioGRID) [PMID 34299191]; SLMAP (BioGRID) [PMID 36398662]; SMAD3 (IntAct) [PMID 22609948]; SMC2 (BioGRID) [PMID 36398662]; SMC4 (BioGRID) [PMID 36398662].
DVL2 interacts with SMURF1 (IntAct/HPRD) [PMID 19379695]; SMURF2 (BioGRID/HPRD) [PMID 19379695, 29659741]; SNCA (BioGRID) [PMID 36634849]; SNF8 (IntAct/BioGRID/HPRD) [PMID 16189514]; SNIP1 (IntAct/BioGRID/HPRD) [PMID 16189514, 31515488, 36398662]; SNW1 (BioGRID) [PMID 36398662]; SNX6 (BioGRID) [PMID 24981860]; SNX8 (BioGRID) [PMID 36398662]; SNX9 (BioGRID) [PMID 36398662]; SORBS3 (IntAct/BioGRID/HPRD) [PMID 16189514]; SPRY1 (BioGRID) [PMID 34299191]; SQSTM1 (BioGRID) [PMID 21691068, 24616100, 31340145]; SSX2IP (IntAct/BioGRID) [PMID 26638075, 27107012, 34299191]; STIL (BioGRID) [PMID 34299191]; STK11 (IntAct/BioGRID) [PMID 28514442]; STON2 (BioGRID) [PMID 36398662]; STRN (BioGRID) [PMID 36398662]; STX18 (BioGRID) [PMID 34299191]; STX5 (BioGRID) [PMID 36398662]; SULT1A1 (BioGRID) [PMID 34299191]; SWSAP1 (IntAct) [PMID 31665741]; SYNE1 (BioGRID) [PMID 34299191]; SYNE2 (BioGRID) [PMID 34299191]; TAB1 (IntAct/BioGRID) [PMID 27107012]; TAF6L (BioGRID) [PMID 36398662].
DVL2 interacts with TAFAZZIN (IntAct) [PMID 20412773]; TANC1 (BioGRID) [PMID 36398662]; TARS1 (BioGRID) [PMID 22863883]; TCAF1 (BioGRID) [PMID 36398662]; TCEAL4 (BioGRID) [PMID 35831314]; TCF20 (BioGRID) [PMID 34299191]; TCP1 (BioGRID) [PMID 36398662]; TCTE1 (IntAct) [PMID 26638075]; TDP2 (IntAct/BioGRID) [PMID 27107012]; TFDP1 (IntAct) [PMID 22773187]; THAP1 (IntAct/BioGRID/HPRD) [PMID 16189514, 31515488]; THAP2 (BioGRID) [PMID 34299191]; TIFA (IntAct/BioGRID/HPRD) [PMID 16189514, 27107012]; TIPARP (BioGRID) [PMID 35439318]; TK1 (BioGRID) [PMID 34299191, 36398662]; TLE5 (IntAct/BioGRID) [PMID 27107012]; TNFAIP1 (IntAct/BioGRID) [PMID 26496610]; TNRC6C (BioGRID) [PMID 29395067]; TOP3B (BioGRID) [PMID 34709727]; TP53 (IntAct/BioGRID/HPRD) [PMID 16189514, 16713569, 27107012, 31515488]; TPM3 (IntAct/BioGRID) [PMID 21516116]; TRA (BioGRID) [PMID 34299191]; TRAF2 (IntAct/BioGRID/HPRD) [PMID 16189514, 31515488]; TRIM28 (BioGRID) [PMID 36398662]; TRIM29 (IntAct/BioGRID) [PMID 19249679, 24469230].
DVL2 interacts with TRIM33 (BioGRID) [PMID 36398662]; TRIM67 (BioGRID) [PMID 36215168]; TSPYL1 (IntAct/BioGRID) [PMID 24981860]; TTK (BioGRID) [PMID 36398662]; TTLL6 (BioGRID) [PMID 34299191]; TTN (BioGRID) [PMID 34299191]; TUBA8 (BioGRID) [PMID 34299191]; TUFM (BioGRID) [PMID 36398662]; TYK2 (BioGRID) [PMID 36398662]; U2AF2 (IntAct/BioGRID/HPRD) [PMID 16189514]; UBA52 (BioGRID) [PMID 36398662]; UBAC1 (IntAct/BioGRID) [PMID 21516116]; UBB (BioGRID) [PMID 36398662]; UBC (IntAct/BioGRID) [PMID 27107014, 36398662]; UBXN6 (BioGRID) [PMID 33961781]; UIMC1 (IntAct/BioGRID) [PMID 21516116, 29892012, 31515488]; USP32 (BioGRID) [PMID 33961781]; USP5 (IntAct/BioGRID/HPRD) [PMID 16189514]; USP7 (BioGRID) [PMID 36398662]; USP9X (BioGRID) [PMID 31340145]; VANGL1 (BioGRID/HPRD) [PMID 15456783, 31340145, 33961781, 36398662]; VANGL2 (BioGRID) [PMID 33961781, 36398662]; VASP (BioGRID) [PMID 34299191]; VAT1 (BioGRID) [PMID 34299191]; VHL (BioGRID) [PMID 20639871, 25825496, 36357669].
DVL2 interacts with VIL1 (BioGRID) [PMID 34299191]; VIM (BioGRID) [PMID 36398662]; VPS13C (BioGRID) [PMID 34299191]; VSX1 (BioGRID) [PMID 34299191]; WAS (IntAct/BioGRID) [PMID 21516116]; WASL (BioGRID) [PMID 35831314]; WDR26 (BioGRID) [PMID 31340145]; WDR48 (BioGRID) [PMID 36398662]; WDSUB1 (BioGRID) [PMID 34299191]; WT1 (IntAct/BioGRID) [PMID 27107012, 27229929]; WWOX (IntAct/BioGRID) [PMID 24550385, 25678599, 28514442, 30619736, 33961781]; WWP1 (BioGRID) [PMID 26701932, 31340145, 34139860, 36398662]; WWP2 (BioGRID) [PMID 25071155, 26701932, 31048545, 31340145, 33961781, 36398662]; WWTR1 (IntAct/BioGRID) [PMID 20412773]; XPO1 (BioGRID) [PMID 26673895]; YES1 (IntAct/BioGRID) [PMID 21516116]; YWHAB (BioGRID) [PMID 36398662]; YWHAE (BioGRID) [PMID 36398662]; YWHAG (BioGRID) [PMID 36398662]; YWHAQ (BioGRID) [PMID 36398662]; ZBTB17 (BioGRID) [PMID 25558878]; ZBTB48 (IntAct/BioGRID) [PMID 21516116]; ZBTB8A (IntAct/BioGRID) [PMID 16189514]; ZBTB8B (HPRD) [PMID 16189514]; ZGPAT (IntAct/BioGRID) [PMID 21516116, 27107012].
DVL2 interacts with ZNF165 (IntAct/BioGRID/HPRD) [PMID 16189514, 31515488]; ZNF250 (IntAct/BioGRID/HPRD) [PMID 16189514, 27107012]; ZNF251 (BioGRID) [PMID 34299191]; ZNF263 (IntAct/BioGRID/HPRD) [PMID 16189514]; ZNF287 (BioGRID) [PMID 34299191]; ZNF333 (BioGRID) [PMID 34299191]; ZNF410 (IntAct/BioGRID) [PMID 27107012]; ZNF581 (IntAct/BioGRID) [PMID 27107012]; ZNF598 (BioGRID) [PMID 36398662]; ZNF687 (BioGRID) [PMID 24981860]; ZNFX1 (BioGRID) [PMID 34299191]; ZNRF3 (BioGRID) [PMID 25891077, 33786993]; ZRANB1 (BioGRID) [PMID 35944360].
DVL2 is in a complex with DIAPH1 (CORUM) [PMID 24639526]; INVS (CORUM) [PMID 22927466]; IQGAP1 (CORUM) [PMID 24639526]; LGR4 (CORUM) [PMID 24639526]; MAP2K1 (CORUM) [PMID 24639526]; MAP2K2 (CORUM) [PMID 24639526]; NPHP4 (CORUM) [PMID 22927466]; PTK2 (CORUM) [PMID 24639526]; PXN (CORUM) [PMID 24639526]; RPGRIP1L (CORUM) [PMID 22927466]; RSPO3 (CORUM) [PMID 24639526]; WASL (CORUM) [PMID 24639526].